Gene set: PMC3899934 F2
Species: Homo sapiens
Database: Enrichr library PFOCR Pathways 2023
Study: PMC3899934
Set type: genes read from a pathway figure of a published paper
Resource: https://pfocr.wikipathways.org/

Genes (9):
ABCG5, ABCG8, APOC2, CYP7A1, CYP8B1, LDLR, LPL, PCSK9, TG
